Organism: Saccharomyces cerevisiae S288C
Source: Saccharomyces Genome Database phenotype annotations

Genes whose perturbation gives this phenotype (13):
- STT4 (1-phosphatidylinositol 4-kinase STT4): conditional, classical genetics, heat shock (38°C), heat shock-induced elevation in sphingolipid levels is reduced PMID:16847337
- TLG2 (t-SNARE syntaxin TLG2): null, classical genetics PMID:18753406
- SEC17 (alpha-soluble NSF attachment protein SEC17): conditional, classical genetics, elevated temperature (37°C) | protein synthesis inhibited wi, levels of the inositolphosphorylceramide, IPC/C are reduced PMID:11733544
- GNP1 (glutamine permease GNP1): null, classical genetics, 64% decrease in the levels of serine labelled IPCs with a slight increase in inositol labelled IPCs  PMID:32845888
- AUR1 (inositol phosphorylceramide synthase): conditional, classical genetics, permissive temperature (30°C), slight decrease in levels, more severely impacted when combined with a stt4 PMID:16847337
- SEC12 (Sar family guanine nucleotide exchange factor SEC12): conditional, classical genetics, elevated temperature (37°C) PMID:11733544; conditional, classical genetics, elevated temperature (37°C), reduction in the levels of levels of IPC 44:0;3 and IPC 44:0;4 at elevated temperature PMID:36897280
- SEC23 (GTPase-activating protein SEC23): conditional, classical genetics, elevated temperature (37°C) PMID:11733544
- ARV1 (sterol homeostasis protein ARV1): null, classical genetics, permissive temperature (25°C), reduced level of inositolphosphorylceramide (IPC) incorporation relative to wt; no difference observ PMID:32449190
- SWI4 (SBF complex DNA-binding subunit SWI4): null, classical genetics, alpha factor block release, reduced levels of very long chain inositol phosphoceramides, such as C24-IPC, which are normally up- PMID:34062255
- MSS4 (1-phosphatidylinositol-4-phosphate 5-kinase): conditional, classical genetics, heat shock (38 deg C, 10 min) PMID:16847337
- SLI1 (N-acetyltransferase): null, classical genetics, myriocin (10ng/ml), reduced accumulation of inositol phosphoceramide in the null relative to wt in cells treated with IS PMID:15025559
- SVF1 (Svf1p): null, classical genetics, reduction in the levels of levels of IPC 44:0;3 and IPC 44:0;4 PMID:36897280
- ELO2 (fatty acid elongase ELO2): null, classical genetics, α-factor (20μg/ml), null mutant contains lower levels of IPC-B in the null mutant (bar1 mutant background) in the presen PMID:28745545

Phenotype: chemical compound accumulation: decreased (inositol phosphoceramide)
Parent terms: is a chemical compound accumulation: decreased
